UBXN7
Homo sapiens, miEAA, miRTarBase mature

microRNAs (55):
hsa-miR-6881-5p hsa-miR-3148 hsa-miR-6124 hsa-miR-6791-3p hsa-miR-4726-3p hsa-miR-4421 hsa-miR-6826-3p hsa-miR-1271-3p hsa-miR-550a-5p hsa-miR-4684-5p hsa-miR-6810-3p hsa-miR-548aj-5p hsa-miR-548g-5p hsa-miR-1285-5p hsa-miR-339-5p hsa-miR-6778-3p hsa-miR-4772-3p hsa-miR-320e hsa-miR-593-3p hsa-miR-3936 hsa-miR-548c-3p hsa-miR-6801-3p hsa-miR-555 hsa-miR-10b-5p hsa-miR-6895-3p
hsa-miR-6764-5p hsa-miR-550a-3-5p hsa-miR-4668-5p hsa-miR-6818-3p hsa-miR-581 hsa-miR-18a-3p hsa-miR-548x-5p hsa-miR-578 hsa-miR-877-3p hsa-miR-498-5p hsa-miR-6829-3p hsa-miR-5584-5p hsa-miR-5001-3p hsa-miR-6732-3p hsa-miR-335-5p hsa-miR-6836-3p hsa-miR-6840-3p hsa-miR-10a-5p hsa-miR-331-3p hsa-miR-4485-5p hsa-miR-1468-3p hsa-miR-513a-5p hsa-miR-548aw hsa-miR-1281 hsa-miR-183-5p
hsa-miR-548f-5p hsa-miR-5699-3p hsa-miR-550b-2-5p hsa-miR-1915-3p hsa-miR-342-3p
